Compound: ACALABRUTINIB
Species: Homo sapiens
Database: Probes & Drugs

Targets (18):
- ADORA3 (adenosine A3 receptor): biochemical pActivity 5.83
- BLK (BLK proto-oncogene, Src family tyrosine kinase): inhibitor; biochemical pActivity 6.0
- BMX (BMX non-receptor tyrosine kinase): inhibitor; biochemical pActivity 7.34; cellular pActivity 6.22
- BTK (Bruton tyrosine kinase): inhibitor; covalent; biochemical pActivity 8.14; cellular pActivity 7.36; drug target
- EGFR (epidermal growth factor receptor): inhibitor; biochemical pActivity 6.0; cellular pActivity 5.39
- ERBB2 (erb-b2 receptor tyrosine kinase 2): inhibitor; biochemical pActivity 6.0
- ERBB4 (erb-b2 receptor tyrosine kinase 4): inhibitor; biochemical pActivity 7.8
- FYN (FYN proto-oncogene, Src family tyrosine kinase): inhibitor; biochemical pActivity 6.0
- GP6 (glycoprotein VI platelet): biochemical pActivity 5.92
- ITK (IL2 inducible T cell kinase): inhibitor; biochemical pActivity 6.0
- JAK3 (Janus kinase 3): inhibitor; biochemical pActivity 6.0
- KDR (kinase insert domain receptor): biochemical pActivity 5.7
- LCK (LCK proto-oncogene, Src family tyrosine kinase): inhibitor; biochemical pActivity 6.0
- LYN (LYN proto-oncogene, Src family tyrosine kinase): inhibitor; biochemical pActivity 6.0
- PTGS2 (prostaglandin-endoperoxide synthase 2): biochemical pActivity 4.55
- SRC (SRC proto-oncogene, non-receptor tyrosine kinase): inhibitor; biochemical pActivity 6.0
- TEC (tec protein tyrosine kinase): inhibitor; biochemical pActivity 7.03; cellular pActivity 7.7
- TXK (TXK tyrosine kinase): inhibitor; biochemical pActivity 6.43
